Organism: Homo sapiens
Source: miEAA, miRTarBase mature

microRNAs (60):
- hsa-miR-615-3p
- hsa-miR-548aj-5p
- hsa-miR-6815-5p
- hsa-miR-6883-5p
- hsa-miR-1273h-5p
- hsa-miR-3913-5p
- hsa-miR-6788-5p
- hsa-miR-4699-5p
- hsa-miR-6865-5p
- hsa-miR-548p
- hsa-miR-16-5p
- hsa-miR-744-5p
- hsa-miR-145-3p
- hsa-miR-30b-3p
- hsa-miR-103a-3p
- hsa-miR-548f-5p
- hsa-miR-6779-5p
- hsa-miR-548t-5p
- hsa-miR-5681b
- hsa-miR-184
- hsa-miR-3689b-3p
- hsa-miR-4804-5p
- hsa-miR-30c-1-3p
- hsa-miR-3122
- hsa-miR-450a-1-3p
- hsa-miR-548ah-5p
- hsa-miR-6513-5p
- hsa-miR-6134
- hsa-miR-149-5p
- hsa-miR-3609
- hsa-miR-3689d
- hsa-miR-4728-5p
- hsa-miR-3689c
- hsa-miR-7977
- hsa-miR-375-3p
- hsa-miR-30c-2-3p
- hsa-miR-3135a
- hsa-miR-6780a-5p
- hsa-miR-4774-5p
- hsa-miR-6783-3p
- hsa-miR-6802-5p
- hsa-miR-383-3p
- hsa-miR-1321
- hsa-miR-7106-5p
- hsa-miR-887-5p
- hsa-miR-599
- hsa-miR-6851-5p
- hsa-miR-8071
- hsa-miR-3689a-3p
- hsa-miR-6799-5p
- hsa-miR-4739
- hsa-miR-548az-5p
- hsa-miR-3074-3p
- hsa-miR-149-3p
- hsa-miR-4761-5p
- hsa-miR-1343-3p
- hsa-miR-548g-5p
- hsa-miR-548x-5p
- hsa-miR-4756-5p
- hsa-miR-6785-5p

microRNA set: DESI1
